GO term: stearoyl-CoA 9-desaturase activity
Species: Sus scrofa
Database: Gene Ontology annotations
Description: Catalysis of the reaction: 2 Fe(II)-[cytochrome b5] + 2 H+ + O2 + octadecanoyl-CoA = (9Z)-octadecenoyl-CoA + 2 Fe(III)-[cytochrome b5] + 2 H2O.
Identifier: GO:0004768
Parent terms: is a acyl-CoA desaturase activity
Aspect: molecular function
Evidence codes: IEA electronic annotation; ISS sequence or structural similarity

Genes annotated directly (2):
- FADS2 (fatty acid desaturase 2): enables, IEA
- SCD (stearoyl-CoA desaturase): enables, IEA; ISS
